Organism: Arabidopsis thaliana
Source: Gene Ontology annotations
Aspect: biological process
Evidence codes: IMP mutant phenotype

Genes annotated directly (2):
- ABCG9 (ABC-2 type transporter family protein): involved in, IMP PMID:24474628
- ABCG31 (pleiotropic drug resistance 3): involved in, IMP PMID:24474628

Further genes annotated to more specific terms (5):
- ABCC1 (multidrug resistance-associated protein 1)
- ABCC11 (multidrug resistance-associated protein 12)
- ABCC12 (multidrug resistance-associated protein 13)
- ABCC2 (multidrug resistance-associated protein 2)
- SUC9 (sucrose-proton symporter 9)

GO term: glycoside transport
The directed movement of a glycoside into, out of or within a cell, or between cells, by means of some agent such as a transporter or pore.
Identifier: GO:1901656
Parent terms: is a carbohydrate derivative transport
Child terms with annotated genes: glucoside transport (5)
